# Autosomal dominant intermediate Charcot-Marie-Tooth disease with neuropathic pain

Organism: Homo sapiens
Source: Orphanet rare diseases and associated genes

A rare subtype of autosomal dominant intermediate Charcot-Marie-Tooth disease characterized by debilitating neuropathic pain associated with mild, distal, symmetrical lower limb sensory loss and mild or absent motor dysfunction. Patients typically manifest with burning, aching, shooting, or throbbing pain and intermittent paraesthesia in toes, heels and ankles.

Associated genes (1):
- MPZ (myelin protein zero): disease-causing germline mutation(s), PMID:22704856

Identifier: ORPHA:324585
Parent terms: is a Autosomal dominant intermediate Charcot-Marie-Tooth disease
